Organism: Mus musculus
Source: Gene Ontology annotations
Aspect: cellular component
Evidence codes: IBA biological aspect of ancestor; IDA direct assay; IEA electronic annotation; ISO sequence orthology; ISS sequence or structural similarity

Genes annotated directly (7):
- Rad21l (RAD21-like (S. pombe)): part of, IDA PMID:21242291; IDA PMID:21527826; IDA (part of oocyte) PMID:22164254; IBA
- Smc3 (structural maintenance of chromosomes 3): part of, IDA PMID:21527826; IDA (part of spermatocyte) PMID:21743440; IDA (part of oocyte) PMID:22164254; ISS; 2 more
- Smc1b (structural maintenance of chromosomes 1B): part of, IDA PMID:21527826; IDA (part of spermatocyte) PMID:21743440; IDA (part of oocyte) PMID:22164254; ISS; 3 more
- Rec8: part of, IDA (part of spermatocyte) PMID:17696610; IDA (part of spermatocyte) PMID:21743440; IDA (part of oocyte) PMID:22164254; IDA PMID:22854038; 1 more
- Smc1a (structural maintenance of chromosomes 1A): part of, IDA PMID:21527826; ISS; IBA; IEA; 1 more
- Rad21: part of, IBA
- Stag3: part of, IDA (part of spermatocyte) PMID:17696610; IDA PMID:21527826; IDA (part of oocyte) PMID:22164254; IBA; 1 more

GO term: meiotic cohesin complex
A cohesin complex that mediates sister chromatid cohesion during meiosis; has a subunit composition distinct from that of the mitotic cohesin complex.
Identifier: GO:0030893
Parent terms: is a cohesin complex
